Solanum palustre: curated Gene Ontology annotations
Source: UniProt-GOA
Evidence codes: ISS sequence or structural similarity

methionine adenosyltransferase activity (molecular function, GO:0004478)
- SAMS (S-adenosylmethionine synthase): enables, ISS
